# KEGG_INSULIN_SIGNALING_PATHWAY

Organism: Homo sapiens
Source: MSigDB 2026.2.Hs, KEGG legacy pathways

Insulin signaling pathway. Insulin binding to its receptor results in the tyrosine phosphorylation of insulin receptor substrates (IRS) by the insulin receptor tyrosine kinase (INSR). This allows association of IRSs with the regulatory subunit of phosphoinositide 3-kinase (PI3K). PI3K activates 3-phosphoinositide-dependent protein kinase 1 (PDK1), which activates Akt, a serine kinase. Akt in turn deactivates glycogen synthase kinase 3 (GSK-3), leading to activation of glycogen synthase (GYS) and thus glycogen synthesis. Activation of Akt also results in the translocation of GLUT4 vesicles from their intracellular pool to the plasma membrane, where they allow uptake of glucose into the cell. Akt also leads to mTOR-mediated activation of protein synthesis by eIF4 and p70S6K. The translocation of GLUT4 protein is also elicited through the CAP/Cbl/TC10 pathway, once Cbl is phosphorylated by INSR. Other signal transduction proteins interact with IRS including GRB2. GRB2 is part of the cascade including SOS, RAS, RAF and MEK that leads to activation of mitogen-activated protein kinase (MAPK) and mitogenic responses in the form of gene transcription. SHC is another substrate of INSR. When tyrosine phosphorylated, SHC associates with GRB2 and can thus activate the RAS/MAPK pathway independently of IRS-1.

Members (137):
EIF4E2 MTOR CBLC IRS4 SOCS2 TRIP10 BRAF CALML3 PIK3R5 PPP1R3C MAPK10 GSK3B PIK3R3 SHC4 TSC2 CBL MKNK2 MKNK1 FLOT1 ARAF SOCS1 TSC1 PYGL RPS6KB2 PCK2
PRKAB1 GYS1 PIK3R2 HK2 PIK3CD PPARGC1A PPP1R3B PIK3R1 PRKAA2 MAPK8 PHKA1 GYS2 AKT3 HK1 EIF4EBP1 PHKG1 PRKAG3 FOXO1 PHKB PPP1R3D PYGB PRKAA1 AKT1 ACACB BAD
PPP1R3A CRK HRAS INPP5K FASN PRKCI PCK1 SOCS4 SHC3 RPS6 SHC1 PTPN1 PRKX PRKAG1 SLC2A4 INSR KRAS PDE3A PRKAG2 ACACA SORBS1 SH2B2 RHEB PPP1CC PDE3B
MAP2K1 MAPK9 CALML5 PRKACG RPTOR PIK3CA SHC2 SREBF1 G6PC1 FBP2 CRKL MAPK3 CALM3 PHKA2 RAF1 IRS2 PRKAR2A PPP1CA EXOC7 PIK3CB LIPE PYGM PHKG2 FBP1 SOS2
MAP2K2 PDPK1 NRAS PKLR SOS1 MAPK1 G6PC2 PTPRF INPP5D SOCS3 CBLB IKBKB EIF4E1B PIK3CG PPP1CB ELK1 RPS6KB1 PRKAR1A EIF4E PRKACB RAPGEF1 FLOT2 CALM2 AKT2 PRKAB2
PRKACA PRKAR1B HK3 GCK IRS1 PRKCZ RHOQ PRKAR2B CALML6 INS CALM1 GRB2

Exact source: hsa04910
